BCL7B
Homo sapiens, Enrichr library BioPlex 2017

Set type: proteins that physically interact with the named protein or belong to its complex
Resource: http://bioplex.hms.harvard.edu/

Genes (10):
ACTBL2 BCL7C DPF2 DPF3 FMR1 NUP50 SMARCC2 SMARCD1 SMARCE1 SS18
